# dopachrome isomerase activity

Organism: Drosophila melanogaster
Source: Gene Ontology annotations
Aspect: molecular function
Evidence codes: IDA direct assay; IEA electronic annotation

Catalysis of the reaction: L-dopachrome = 5,6-dihydroxyindole-2-carboxylate.

Genes annotated directly (2):
- yellow-f (yellow-f): enables, IDA PMID:12164780; IDA PMID:34388859; IEA
- yellow-f2 (yellow-f2): enables, IDA PMID:12164780; IEA

Shown not to apply (3):
- y (yellow): enables, IDA PMID:12164780
- yellow-b (yellow-b): enables, IDA PMID:12164780
- yellow-c (yellow-c): enables, IDA PMID:12164780

Identifier: GO:0004167
Synonyms: dopachrome delta-isomerase activity
Parent terms: is a intramolecular oxidoreductase activity, transposing C=C bonds
